Organism: Homo sapiens
Source: miEAA, GO Annotations indirect mature

microRNAs (48):
- hsa-miR-146b-3p
- hsa-miR-6797-5p
- hsa-miR-101-3p
- hsa-miR-26a-5p
- hsa-miR-335-5p
- hsa-let-7b-5p
- hsa-miR-6799-3p
- hsa-miR-1249-5p
- hsa-miR-18a-3p
- hsa-miR-199a-3p
- hsa-miR-1913
- hsa-miR-124-3p
- hsa-miR-558
- hsa-miR-4324
- hsa-miR-181a-5p
- hsa-miR-137-3p
- hsa-miR-3173-5p
- hsa-miR-346
- hsa-miR-7847-3p
- hsa-miR-6876-3p
- hsa-miR-6515-5p
- hsa-miR-146a-5p
- hsa-miR-26b-5p
- hsa-miR-626
- hsa-miR-7976
- hsa-miR-143-3p
- hsa-miR-4446-3p
- hsa-miR-4288
- hsa-miR-3120-5p
- hsa-miR-128-3p
- hsa-miR-632
- hsa-miR-4675
- hsa-miR-132-3p
- hsa-miR-144-3p
- hsa-miR-199a-5p
- hsa-miR-7153-5p
- hsa-miR-125a-5p
- hsa-miR-204-5p
- hsa-miR-589-5p
- hsa-miR-4721
- hsa-miR-125b-5p
- hsa-miR-874-3p
- hsa-miR-16-5p
- hsa-miR-4319
- hsa-miR-379-3p
- hsa-miR-324-3p
- hsa-miR-4741
- hsa-miR-3651

microRNA set: oxidoreductase activity, acting on single donors with incorporation of molecular oxygen, incorporation of two atoms of oxygen (GO:0016702)
